Phenotype: resistant to mutagens
Species: Caenorhabditis elegans
Database: WormBase phenotype annotations
Description: Animals survive longer than control animals after or during exposure to DNA damaging agents.
Identifier: WBPhenotype:0001788
Parent terms: is a DNA damage response variant

Genes whose perturbation gives this phenotype (2):
- akt-1 (Serine/threonine-protein kinase akt-1): (allele) WBPaper00029085
- ung-1 (Uracil-DNA glycosylase): (allele) WBPaper00031934
